Organism: Homo sapiens
Source: Enrichr library PFOCR Pathways 2023
Set type: genes read from a pathway figure of a published paper
Resource: https://pfocr.wikipathways.org/

Genes (32):
ACE2, BID, CASP10, CASP3, CASP7, CXCL10, ECSIT, IFITM2, IFITM3, IFNE, IFNK, IRF1, IRF3, IRF7, IRF9, ISG15, ISG20, MAVS, MYD88, STAT2, TANK, TBK1, TLR2, TLR3, TLR7,
TLR8, TMPRSS2, TRADD, TRAF2, TRAF3, TRAF6, TRIM25

Gene set: PMC7367812 F2
Study: PMC7367812
